GOBP_INTRACELLULAR_PH_REDUCTION
Mus musculus, MSigDB 2026.2.Mm, GO biological process

intracellular pH reduction

Exact source: GO:0051452

Members (50):
Cln6 Vma21 Slamf8 Cln5 Ttpa Fasl Ccdc115 Rab39 Clic4 Car2 Rab20 Rnasek Atp6v0d2 Tmem9 Ube3a Slc9a8 Creg1 Atp6v0d1 Grn Tmem87a Slc11a1 Ppt1 Avp Slc12a5 Tmem199
Lamp1 Gpr89 Tpcn2 Avpr1b Rab38 Atp6v1h Avpr1a Atp6v1d Slc4a7 Snapin Tmem106b Atp6v0a1 Atp6v0a4 Atp6ap2 Car7 Atp6v1b2 Slc9a7 Atp6v0c Aqp11 Atp6v0a2 Tcirg1 Atp6v1b1 Rab7 Lamp2 Cln3
